ABC-type phytochelatin transporter activity
Arabidopsis thaliana, Gene Ontology annotations

Enables the directed movement of a phytochelatin from one side of a membrane to the other. Phytochelatins are a group of peptides that bind metals (Cd, Zn, Cu, Pb, Hg) in thiolate coordination complexes.

Identifier: GO:0044604
Synonyms: ABC-type phytochelatin transmembrane transporter activity
Parent terms: is a ABC-type transporter activity
Aspect: molecular function
Evidence codes: IDA direct assay

Genes annotated directly (2):
- ABCC1 (multidrug resistance-associated protein 1): enables, IDA PMID:21078981
- CAD1: enables, IDA PMID:21078981
